CD8 receptor binding
Homo sapiens, Gene Ontology annotations

Binding to a CD8, a receptor found on the surface of thymocytes and cytotoxic and suppressor T-lymphocytes.

Identifier: GO:0042610
Parent terms: is a signaling receptor binding
Aspect: molecular function
Evidence codes: IDA direct assay; IEA electronic annotation; IPI physical interaction

Genes annotated directly (4):
- FYN (FYN proto-oncogene, Src family tyrosine kinase): enables, IEA
- HLA-A (major histocompatibility complex, class I, A): enables, IDA PMID:2784196
- HLA-G (major histocompatibility complex, class I, G): enables, IDA PMID:12853576
- LCK (LCK proto-oncogene, Src family tyrosine kinase): enables, IPI with CD8A PMID:2470098
